# OVOL2 (ovo like zinc finger 2)

Organism: Homo sapiens
Source: ChEA3 tissue library, ovary
Content: genes co-expressed with the factor in samples of this tissue

Co-expressed genes (300):
ALG1L3P NPBWR1 TMC6 RP11-206P5.2 ZNF317P1 ACHE NKX2-2 RFPL2 SOX14 RP11-99E15.3 PGAM5P1 RP11-735A19.2 BSCL2 NONOP2 CTD-2533K21.3 NXT1P1 LMNTD2 PCMTD1P2 UNC5A PRAMEF12 SLC9A3P1 MTND3P4 BTF3P10 JUND SPHAR
RAMP3 SAA3P RP11-560G2.2 DMRTC2 MOS FOXN3P1 PCMTD1P1 AC096582.9 TGM7 DCP1B LRFN5 SLITRK2 RP11-342M1.7 ARL4D SKA1 SPINT1 RP11-278L15.6 SCARA3 ZMYND15 LIN28AP1 ESRP1 MGMT CPAMD8 HOXD12 SCNN1A
SOX17 KRT16P5 CACNG4 CICP19 TACSTD2 RP11-332L8.1 SPINT2 MAL2 TMC4 SAPCD2P3 FBRSL1 HMGN1P36 UMPS POM121L1P BRAF OXCT2P1 ABHD17AP6 RP4-591B8.2 PAICSP5 CYCSP45 CAP2P1 ODR4 KRT19 KLK9 SRSF7
RIPK4 CLDN7 CMTM7 AC098831.4 RP3-431A14.4 TRIM29 H4C12 AC003005.4 RP11-118M12.2 CDH3 MRPS21P8 KIAA0040 AKAP6 NMU FHP1 NPFF RP11-753B7.2 CRIP2 CATSPER4 AC083875.2 C17orf58 RP11-169K16.8 TMEM125 FAM107A DNAJC4
MT1JP PCBP2P1 BEX2 CTC-422A18.2 NCOR1P1 STYXL1 CUX2 VAX1 AVPR2 TUBB3P2 DDX11L10 ELMO2 TOMM22 EPCAM F11R KRT19P1 AC129778.2 SHROOM3 AC138035.3 RGCC GALNT3 OTUB1 BMF RP11-546B8.6 RNF208
RP11-65E22.2 RPS16 MISP PLEKHB1 SPON1 SLCO3A1 RP11-438N5.4 GJA8 NDUFC2 EPHX1 SELENOV LSR RHEX PRSS22 CDS1 TFPT CBLC CRIP1 KCTD21 WARS1P1 TPRG1L RPS17P1 TNFAIP2 RPSAP18 SMPDL3B
PNKD SLC2A9 RTP2 FRMD5 CMTM8 ZNF503 NR2E1 ALG8 POP4 EPS8L1 APH1A CALML3 UNC93B8 JUP CAPN1 RP11-53M11.5 COL23A1 PTGES3P2 RP11-354B3.1 SPRR2B PSMC4 KAZN C1orf210 TMEM191A TSEN34
C6orf89 TMF1P1 RP11-475E11.9 NDUFA3 RPS15AP9 EEF1A1P13 ST14 HID1 NHSL3 ASS1P11 ASS1 RP11-529A4.7 TFAP2C BICDL2 DTX4 FUT3 H3-3A SERTAD3 TRAK1 RPS16P8 SF3B3 GRAMD2A AP1M2 CCNE1 ESPN
BPIFA2 RP11-34E5.4 DMRT1 SEMA5B APOA4 RP3-342P20.2 UNC93B3 THRSP TOX3 FBXW4 C2orf15 SH2B2 TTC22 FCAR VENTXP6 GFOD1 SSX2 ZNF213 KRT5 PEX16 ZNF675 WFDC2 THAP12P1 TC2N KB-1592A4.16
TM7SF2 DYRK1B KCNK15 ATP5ME NEU4 BSPRY PLD3 HMGB3 AP000580.1 JTB KLF5 CP CD72 SH2B1 RP11-552J9.12 KRTCAP2 GAPDHP76 ITGB6 CDH6 RP11-548K12.3 TSTD1 NANOS3 GRHL2 CAMTA1 RP11-5P18.10
RBBP8NL PARL SUSD6 THAP12P9 ABC13-48559800H2.1 SMIM22 SLC50A1 RP11-934B9.3 CRB3 RLN2 ST6GALNAC1 MSANTD1 CLNS1A TMEM38A WSCD2 RP11-428L21.2 CCNP RP11-57B24.1 SUSD2 RPS3 RAB19 P2RY2 AKT2 BMP7 S100A14
RP11-368J22.2 EHF PELI1 TMEM95 PAK6 ARHGEF16 MRPS6 CLDN3 GJB2 LBH GPR27 STMP1 PLPP2 FRAT2 TRBV5-4 SPSB2 RHPN2 SOX2 GFUS ZBED2 EPHA3 IGKV2OR22-4 CDC37L1 RP11-81M19.3 MDK
